Organism: Homo sapiens
Source: Enrichr library Rummagene transcription factors
Set type: gene sets mined from supplementary tables of open-access papers
Resource: https://rummagene.com/

Genes (86):
APOA1, BLK, BTLA, C3, C5, CASP1, CASP3, CASP7, CCL2, CCL5, CCR1, CCR7, CD14, CD247, CD40, CD40LG, CD79A, CFB, CFH, CSF3, CTLA4, CXCL10, CXCL16, CXCR3, ETS1,
FCGR2A, FCGR2B, FCGR2C, FCN1, FCN2, FLT1, FN1, FOXP3, GSDMD, HMGB1, HP, HPR, ICAM1, IFNG, IL10, IL13, IL17A, IL18, IL1A, IL1B, IL1R1, IL2, IL4, IL4R, IL5,
IL6, ITPKC, KDR, KNG1, MASP1, MBL2, MMP1, MMP11, MMP13, MMP2, MMP3, MMP8, MMP9, MS4A2, NFATC1, NFATC2, NLRP3, PDCD1, S100A8, S100A9, SELE, SERPINC1, SERPINE1, SLC8A1, STAT6,
TGFB1, TIMP1, TIMP2, TLR4, TNF, TNFRSF13C, TNFSF13B, UTS2, VCAM1, VEGFA, VPS11

Gene list: PMC9563374-Table 1.Xlsx-6 KD-Kawasaki Disease KD AR
Study: PMC9563374
